Organism: Homo sapiens
Source: Harmonizome dataset DisGeNET Gene-Disease Associations
Set type: disease
Association: gene-disease associations curated from genetic association studies
Measurement: genetic association by data aggregation from genome-wide association and other genetic association studies

Genes (256):
ABCC2, ABO, ACTB, ACTL6A, ACTL6B, AFP, ALDH1A2, ALDH1L1, ALX1, AMER1, ANKEF1, APAF1, APEX1, APOB, APOE, ARID1A, ARID1B, ARID2, ARSA, B3GLCT, BAZ1B, BDNF, BHMT, BHMT2, BMP1,
BMP2, BMP4, BMS1, BRAF, BRCA1, BRCA2, BRIP1, CASP3, CASP8, CBS, CCBE1, CCDC88A, CCL2, CCNQ, CD200, CD200R1, CD38, CELSR1, CFL1, CHKA, CHN1, CHRNA7, CHRNG, CITED2, CLIP2,
COL1A1, COL25A1, COL5A1, COL5A2, COLEC10, COLEC11, COMT, CRABP2, CREBBP, CSF2, CUBN, CUL7, CYP26A1, DACT1, DHFR, DLC1, DLL3, DLL4, DPF2, DPP4, DVL1, DVL3, ELN, EP300, EPHA4,
ERCC2, ERCC4, FANCA, FANCB, FANCC, FANCD2, FANCE, FANCF, FANCG, FANCI, FANCL, FANCM, FAP, FGF3, FGFR2, FKBP8, FLI1, FLNB, FLT4, FOLH1, FOLR1, FOLR2, FOS, FOSB, FOXN1,
FUZ, FZD3, GCKR, GDF3, GDF6, GFAP, GLI2, GNAS, GPC5, GPR161, GPR63, GRHL2, GRHL3, GTF2I, GTF2IRD1, H2AX, HAAO, HES7, HK1, HLA-DRB4, HMOX1, IKBKG, IL10, IL13, IL18,
IRF6, ISYNA1, ITPK1, JARID2, JUN, JUNB, JUND, KAT2A, KCNH1, KIF22, LAMC2, LEP, LEPR, LFNG, LIFR, LIG4, LIMK1, LMNB1, LMX1B, LOC102724560, LRP6, MAD2L2, MAFB, MASP1, MEFV,
MEOX1, MESP2, MGMT, MMP2, MSX2, MTHFD1, MTHFD1L, MTHFD2, MTHFR, MTR, MTRR, MYH3, NAT1, NAT2, NEK9, NGF, NKX2-8, NNMT, NOS3, NSUN2, PALB2, PAX1, PAX3, PCMT1, PCSK9,
PCYT1A, PDGFRA, PGPEP1, PHGDH, PKD2L1, POLA1, PON1, PORCN, PRCP, PRICKLE2, PRKAR1A, PRKCA, PRKCB, PSAT1, PTCH1, PTCH2, PTK7, PTPN11, PUF60, RAB11FIP3, RAB23, RAD51, RAD51C, RAF1, RBM8A,
RECQL4, RFC1, RFC2, RFWD3, RIPPLY2, RNF2, RUNX1, RUNX2, SALL4, SARDH, SCRIB, SKI, SLC19A1, SLC25A1, SLC25A19, SLC2A1, SLC39A4, SLC5A11, SLC6A3, SLX4, SMARCA4, SMARCB1, SMARCC2, SMARCE1, SOX11,
SOX3, SOX4, SP1, SUFU, SUZ12, TBC1D24, TBL2, TBX6, TBXT, TGFB1, TGIF1, TIMP2, TNIP1, TNXB, TP53, TRAF4, TRDMT1, TRIM26, TRIM36, TTC21B, TXN2, TYMS, UBE2T, UCP2, UTS2R,
VANGL1, VANGL2, VSIR, XRCC2, ZIC1, ZIC2

Set: Spina Bifida
Link: https://www.disgenet.org/browser/0/1/0/C0917813
